Organism: Mus musculus
Source: miEAA, KEGG mature

microRNAs (87):
- mmu-let-7a-5p
- mmu-let-7b-5p
- mmu-let-7c-5p
- mmu-let-7d-5p
- mmu-let-7e-5p
- mmu-let-7f-5p
- mmu-let-7g-5p
- mmu-let-7i-5p
- mmu-miR-105
- mmu-miR-10a-5p
- mmu-miR-10b-5p
- mmu-miR-1192
- mmu-miR-1195
- mmu-miR-1199-5p
- mmu-miR-124-3p
- mmu-miR-127-3p
- mmu-miR-137-3p
- mmu-miR-150-5p
- mmu-miR-17-5p
- mmu-miR-1896
- mmu-miR-1946a
- mmu-miR-1953
- mmu-miR-1961
- mmu-miR-1971
- mmu-miR-1981-5p
- mmu-miR-21a-5p
- mmu-miR-223-3p
- mmu-miR-26a-5p
- mmu-miR-291a-3p
- mmu-miR-294-3p
- mmu-miR-295-3p
- mmu-miR-297a-5p
- mmu-miR-298-5p
- mmu-miR-301b-3p
- mmu-miR-302a-3p
- mmu-miR-302b-3p
- mmu-miR-302d-3p
- mmu-miR-3060-3p
- mmu-miR-3082-5p
- mmu-miR-3087-3p
- mmu-miR-3089-5p
- mmu-miR-30e-5p
- mmu-miR-3100-5p
- mmu-miR-3110-5p
- mmu-miR-324-3p
- mmu-miR-329-3p
- mmu-miR-335-5p
- mmu-miR-338-5p
- mmu-miR-339-5p
- mmu-miR-342-3p
- mmu-miR-343
- mmu-miR-3470b
- mmu-miR-3471
- mmu-miR-3473c
- mmu-miR-362-3p
- mmu-miR-376c-3p
- mmu-miR-378a-3p
- mmu-miR-431-5p
- mmu-miR-434-3p
- mmu-miR-450b-3p
- mmu-miR-466i-3p
- mmu-miR-468-3p
- mmu-miR-495-3p
- mmu-miR-5101
- mmu-miR-5119
- mmu-miR-5125
- mmu-miR-5126
- mmu-miR-5127
- mmu-miR-5135
- mmu-miR-543-3p
- mmu-miR-546
- mmu-miR-590-3p
- mmu-miR-590-5p
- mmu-miR-654-3p
- mmu-miR-665-3p
- mmu-miR-669b-5p
- mmu-miR-669e-5p
- mmu-miR-706
- mmu-miR-707
- mmu-miR-709
- mmu-miR-758-3p
- mmu-miR-760-5p
- mmu-miR-7b-5p
- mmu-miR-804
- mmu-miR-876-5p
- mmu-miR-881-3p
- mmu-miR-98-5p

microRNA set: Ribosome biogenesis in eukaryotes
